Organism: Homo sapiens
Source: Enrichr library GTEx Tissues V8 2023
Set type: genes expressed above or below average in a tissue or tissue sample
Resource: https://gtexportal.org/home/

Up-regulated or higher (100):
- ACTG2 (actin gamma 2, smooth muscle)
- ATP2B4 (ATPase plasma membrane Ca2+ transporting 4)
- BAG2 (BAG cochaperone 2)
- BCHE (butyrylcholinesterase)
- BMP3 (bone morphogenetic protein 3)
- BTC (betacellulin)
- C3orf70 (chromosome 3 open reading frame 70)
- CACNA1C (calcium voltage-gated channel subunit alpha1 C)
- CACNA1H (calcium voltage-gated channel subunit alpha1 H)
- CCL11 (C-C motif chemokine ligand 11)
- CDK8 (cyclin dependent kinase 8)
- CHRM2 (cholinergic receptor muscarinic 2)
- CNN1 (calponin 1)
- CSRP1 (cysteine and glycine rich protein 1)
- EMILIN1 (elastin microfibril interfacer 1)
- EML1 (EMAP like 1)
- FBXL22 (F-box and leucine rich repeat protein 22)
- FOXF1 (forkhead box F1)
- FOXP2 (forkhead box P2)
- FZD7 (frizzled class receptor 7)
- GJC1 (gap junction protein gamma 1)
- GLP2R (glucagon like peptide 2 receptor)
- GPR17 (G protein-coupled receptor 17)
- GREM2 (gremlin 2, DAN family BMP antagonist)
- HAND1 (heart and neural crest derivatives expressed 1)
- HAND2 (heart and neural crest derivatives expressed 2)
- HDAC4 (histone deacetylase 4)
- HMCN2 (hemicentin 2)
- HOXA13 (homeobox A13)
- HOXD11 (homeobox D11)
- HOXD12 (homeobox D12)
- HOXD13 (homeobox D13)
- INAFM2 (InaF motif containing 2)
- ITGA5 (integrin subunit alpha 5)
- KCNMA1 (potassium calcium-activated channel subfamily M alpha 1)
- KCNQ4 (potassium voltage-gated channel subfamily Q member 4)
- KIZ (kizuna centrosomal protein)
- KLHL23 (kelch like family member 23)
- KLHL5 (kelch like family member 5)
- LBR (lamin B receptor)
- LIMS2 (LIM zinc finger domain containing 2)
- LIPI (lipase I)
- LRCH2 (leucine rich repeats and calponin homology domain containing 2)
- LRIG1 (leucine rich repeats and immunoglobulin like domains 1)
- MAB21L2 (mab-21 like 2)
- MASP1 (MBL associated serine protease 1)
- METTL24 (methyltransferase like 24)
- MICALL1 (MICAL like 1)
- MID1 (midline 1)
- MRGPRD (MAS related GPR family member D)
- MRGPRF (MAS related GPR family member F)
- MYH11 (myosin heavy chain 11)
- MYLK (myosin light chain kinase)
- NKX2-3 (NK2 homeobox 3)
- NKX3-2 (NK3 homeobox 2)
- NPY4R (neuropeptide Y receptor Y4)
- NRP2 (neuropilin 2)
- NT5DC3 (5'-nucleotidase domain containing 3)
- NTSR1 (neurotensin receptor 1)
- NXN (nucleoredoxin)
- PDE3B (phosphodiesterase 3B)
- PDLIM7 (PDZ and LIM domain 7)
- PDZRN4 (PDZ domain containing ring finger 4)
- PGM5 (phosphoglucomutase 5)
- PHOX2B (paired like homeobox 2B)
- PLA2G2C (phospholipase A2 group IIC)
- PLEKHO1 (pleckstrin homology domain containing O1)
- PNCK (pregnancy up-regulated nonubiquitous CaM kinase)
- PTBP2 (polypyrimidine tract binding protein 2)
- PTCHD1 (patched domain containing 1)
- PTGFRN (prostaglandin F2 receptor inhibitor)
- PTGS1 (prostaglandin-endoperoxide synthase 1)
- QRFP (pyroglutamylated RFamide peptide)
- RAB23 (RAB23, member RAS oncogene family)
- RNF150 (ring finger protein 150)
- ROR2 (ROR family WNT receptor 2)
- RPRM (reprimo, TP53 dependent G2 arrest mediator homolog)
- RSPO2 (R-spondin 2)
- SAXO6 (stabilizer of axonemal microtubules 6)
- SEMA3A (semaphorin 3A)
- SEMA3C (semaphorin 3C)
- SLMAP (sarcolemma associated protein)
- SMTN (smoothelin)
- SOX11 (SRY-box transcription factor 11)
- SPOP (speckle type BTB/POZ protein)
- STON1 (stonin 1)
- SYDE2 (synapse defective Rho GTPase homolog 2)
- SYNM (synemin)
- TACR2 (tachykinin receptor 2)
- TBC1D1 (TBC1 domain family member 1)
- TEAD3 (TEA domain transcription factor 3)
- TES (testin LIM domain protein)
- TGFB1I1 (transforming growth factor beta 1 induced transcript 1)
- TIPE1 (TNF alpha induced protein 8 like 1)
- TMEM252 (transmembrane protein 252)
- TMEM35A (transmembrane protein 35A)
- TMTC2 (transmembrane O-mannosyltransferase targeting cadherins 2)
- TNC (tenascin C)
- TSPAN2 (tetraspanin 2)
- UBXN10 (UBX domain protein 10)

Set: Colon - Sigmoid Female 20-29
